Organism: Homo sapiens
Source: Enrichr library DisGeNET
Set type: genes associated with a disease
Resource: https://www.disgenet.org

Genes (175):
VTA1, CXCL13, GSTP1, ATM, TNFAIP3, TGFB1, MIR203A, LTA, GKN2, FOXP1, CD14, CIB1, SPN, CCND1, BCL6, MIR29B2, TNFRSF1A, POTEF, SLC7A4, GORASP1, CTLA4, PIM1, PTPN6, CDKN1C, TNFRSF13C,
CYBB, CDH1, LAIR1, XCR1, MIR34A, GSTT1, LOC102724971, REEP5, PIM2, CDKN1B, IGHV3-69-1, BIRC2, RASSF1, ABCB6, TRAF2, S100A8, MCL1, MADCAM1, CDR1, CD79B, CXCR2, FOXO1, VCAM1, WNK1, DDX6,
SLC3A2, CASP3, FAS, LOC102723407, IKBKG, LOC105379528, IL22, PIK3CD, VIM, SSB, IGHV3OR16-7, NOS2, MME, CXCR3, TNFRSF8, HT, MKI67, IGK, IGHV4-34, NOS1, HLA-DQA1, NCR2, MAP3K20, MGMT, TNFRSF13B,
TENM2, PIK3CB, ELAVL2, GSTM1, AICDA, CASP8, BCL10, MIR29B1, CXCL12, CX3CR1, STMN1, ACTB, MIR200B, DAP, MYC, PARP9, CEL, FCRL4, MIR223, LOC390714, TSC1, MIR494, ARHGEF7, TNFSF10, CHIT1,
IGL, CDKN2A, ALK, MIR142, IGHV3-23, IRF5, HLA-DQB1, TP53, HOXC5, MIR155, CHST2, CCL21, KDM4C, IL17D, MYD88, SLC27A5, EGF, NAIP, SELL, ICAM1, CASP10, TYMS, TNFRSF10D, MIR29A, IGH,
PIK3CA, ABL1, NR0B2, UBE2K, TNF, BIRC3, PIK3CG, MINDY3, CARD9, IL1RN, NFKB1, CXCR5, MALT1, CCR2, CXCL9, CDR3, CD40, RUNX1T1, CIB2, PTPRJ, FOXP3, NOD1, CNN3, ASCC1, SYT1,
HPGDS, PAX5, UBE2E3, MIR150, MICB, CD79A, CCR6, GPR34, CCR8, SLC35B2, NOD2, MIB1, BCL2, TLR4, TNFRSF1B, RELA, BTNL2, PTGS2, SMUG1, MDM2, DAPK1, UBE2S, CCR4, MNDA, DCC

Gene list: Mucosa-Associated Lymphoid Tissue Lymphoma
